Organism: Caenorhabditis elegans
Source: WormEnrichr library Coexpression Predicted GO Biological Process 2018
Set type: genes predicted for the term from their co-expression with genes already linked to it

Genes (165):
act-2, air-1, akt-1, aptf-3, ari-1.2, ari-1.3, ari-1.4, asfl-1, bath-41, bath-42, bub-3, C04B4.2, capg-2, ccch-5, cdc-25.1, cdk-1, cec-3, ced-2, cpb-3, cpna-3, cpsf-4, crn-1, ctf-4, cul-1, cyb-1,
cyb-2.1, cyb-2.2, cyy-1, dct-13, dlc-1, dpl-1, dscc-1, dsh-2, dvc-1, E02H4.6, efl-1, ensa-1, ergo-1, eri-5, F19B6.1, F38C2.7, F56F11.4, fbxl-2, fem-3, flh-1, fndc-1, fzy-1, gad-1, gld-3, gmpr-1,
gna-2, gpd-1, gpd-4, gtf-2E1, gtf-2H2C, hsr-9, htp-2, ifet-1, ify-1, imp-1, inx-22, K08E4.2, lab-1, lag-1, lin-53, lin-54, lin-65, lmn-1, lrr-1, M57.2, mcm-10, mcm-4, mcm-7, mdf-2, mdt-8,
meg-1, meg-2, meg-3, meg-4, mei-1, mex-5, mex-6, mig-5, mlh-1, mom-2, mrg-1, nasp-2, npp-18, npp-19, npp-22, orc-5, ostb-1, pash-1, patr-1, pbs-2, pbs-7, pcn-1, pdr-1, pgm-3, pie-1,
pigv-1, plk-1, pold-2, pos-1, pqn-51, prmt-9, prp-19, prps-1, psf-1, puf-6, rad-23, rad-51, ran-1, rba-1, rfc-2, rfc-3, rnh-2, rnr-1, rnr-2, rpa-1, rpa-2, rpn-13, rpn-6.1, rpn-7, rpn-9,
rpt-1, rpt-2, rpt-4, rpt-5, rsa-1, san-1, sel-10, sip-1, skr-2, slc-17.2, slx-1, smg-4, smn-1, spn-4, srdf-2.1, sun-1, sur-6, sut-6, syx-4, T19H12.2, tba-1, tba-2, tbg-1, tbp-1, tdp-1,
toe-2, tsp-12, ubc-7, ubc-9, ung-1, vps-39, vps-72, wdr-5.1, xpo-2, Y116A8C.19, Y60A9.3, zen-4, zhp-3, zif-1, zipt-2.4

Set: mRNA destabilization (GO:0061157)
